# ZNF324B (zinc finger protein 324B)

Organism: Homo sapiens
Source: ChEA3, GTEx co-expression library
Content: the 300 genes whose expression follows the factor's most closely across GTEx samples

Co-expressed genes (300):
NOP14, INTS5, DHX37, PRMT5, RPUSD2, DDX54, TGS1, ZNF778, WDR74, GRWD1, TIGD5, PPAN, NFX1, ZW10, ZNF16, PALB2, TSR1, ABRAXAS2, NOA1, KICS2, ZNF619, PINX1, MED6, ZNF526, EXOSC2,
KTN1-AS1, EXOSC6, ZNF79, TMEM186, AFG2B, RAMAC, SRP68, NUFIP1, PRPF4, NOC2L, MRPL9, RINT1, NOP9, DDX28, ZBTB24, BMS1, NAT10, UTP15, WDR43, DCAF4, EIF3C, UTP14A, AIRIM, PARS2, EFTUD2,
EXOSC5, NR2C2AP, ZNF749, DDX46, EIF4H, ZNF416, TNPO3, MRM2, FAM86C1P, SSRP1, CSTF1, NOM1, ANAPC1, PES1, BRF2, PA2G4, GNL3L, RNASEH1, ZNF805, WDR4, ZNF584, SDAD1, RRP9, RPA1, ABCF1,
EIF3A, ZNF485, PTCD1, KBTBD4, TOX4, GET4, BYSL, KRR1, TYW2, HGH1, TTI1, NOL11, DPH2, CHERP, EIF1AD, NSUN2, ZNF543, RIC1, TWNK, DHX33, WDR70, TIMM29, WDR46, PRPF18, PSMD3,
RSL1D1, MARS2, CCDC71, ZNF324, WDR3, DDX19A, AP4E1, NOB1, PUS7, ALKBH3, NUP37, HPS6, ZSCAN22, METTL2A, ZSCAN21, UBL7-DT, TAF4B, RRM1, ZSCAN25, PGAM5, POLR3E, RPAP1, GEMIN5, ALG11, SPTY2D1,
EIF3B, SERBP1, CDKAL1, MRM3, ZNF317, UTP4, ALKBH2, GTF3C3, NOP16, PYROXD1, PSMD11, SAAL1, MCPH1, RFC2, ASH1L-AS1, DHX8, SMG1P5, YARS2, FASTKD2, GEMIN2, PDCD11, PHF5A, RBBP5, TAF6L, THG1L,
ZNF530, UBE4A, INO80, ABCF2, THRAP3, GPN1, BCDIN3D, PARG, GLUD1P3, GPATCH3, RRS1, POLE3, ZNF264, TGFBRAP1, TTF2, POLR2B, MAPKAPK5, TRAP1, SLC35E1, PLAA, LTV1, POLR1A, ORC5, NME6, ALG10B,
SCYL3, TRMT6, ABT1, POLR1B, NIFK, RNF121, GNL2, SF3B3, TTC27, MYBBP1A, GPN2, USP39, GCN1, NOL10, URB2, EIF3I, UBOX5, MAVS, NAF1, ALG10, ZNF155, ZCCHC4, PRCC, GAR1, ZNF777,
PSMB2, PDF, CSNK2A1, GTF3C4, EXOSC7, PRICKLE3, UBIAD1, PDAP1, NUP153, ZNF26, ZNF383, SLC30A6, ZNF773, DKC1, PSME3, BLOC1S4, ZNF557, APEX1, KARS1, SNHG21, CDC23, ALKBH1, TRMT61B, NOL9, CRNKL1,
WDR89, PUS3, LCMT2, GTPBP4, TIMM23B, MRPL37, NRDE2, TP53, TFB2M, HDAC3, C5orf22, MFAP1, EXOC8, GTF3C2, BCL2L12, KTI12, EIF2S1, WDR36, CEBPZ, NOC3L, TIRAP, ZNF282, DPH6, POLR1E, ZNF45,
SART3, POP1, MPHOSPH10, RIOK2, STX17, SLC7A6OS, MOCS3, IMPDH2, PMM2, PSMD13, NAA15, ZNF77, ZBTB11-AS1, TFB1M, EMG1, UCK2, L2HGDH, PDCD2L, TATDN1, NUDT19, VRK2, XRCC5, RRP15, NIF3L1, RAD50,
SNRNP40, CBLL1, RBFA, CCDC32, EIF3D, MIOS, TFAP4, RRP36, SMCR8, ZXDC, ZNF770, DAP3, TRMT10C, FAM185A, STOML2, MRPS18A, PMS2, POLR1G, COA7, PHB2, NAA25, ZNF134, GPATCH1, CCT6A, MMADHC
